Organism: Homo sapiens
Source: miEAA, NPInter mature

microRNAs (6):
hsa-miR-199a-5p hsa-miR-200a-5p hsa-miR-217-5p hsa-miR-363-5p hsa-miR-199b-5p hsa-miR-532-3p

microRNA set: NONHSAG035745
